Organism: Mus musculus
Source: miEAA, GO Annotations mature

microRNAs (2):
mmu-miR-181c-5p, mmu-miR-7116-5p

microRNA set: microglial cell activation (GO:0001774)
